Set: Mental Retardation, X-Linked
Species: Homo sapiens
Database: Harmonizome dataset HuGE Navigator Gene-Phenotype Associations
Set type: phenotype
Association: gene-phenotype associations by automated GWAS curation
Measurement: genetic association by text-mining

Genes (11):
- WNK3 (WNK lysine deficient protein kinase 3)
- FAM120C (family with sequence similarity 120 member C)
- PHF8 (PHD finger protein 8)
- GDI1 (GDP dissociation inhibitor 1)
- OPHN1 (oligophrenin 1)
- MECP2 (methyl-CpG binding protein 2)
- ZNF630 (zinc finger protein 630)
- SLC6A8 (solute carrier family 6 member 8)
- PCDH19 (protocadherin 19)
- FMR1 (fragile X messenger ribonucleoprotein 1)
- FTSJ1 (FtsJ RNA 2'-O-methyltransferase 1)
